Gene list: TAF7L 23326641 ChIP-Seq C3H10T1-2 Mouse
Species: Mus musculus
Database: Enrichr library ChEA 2022
Study: PMID:23326641
Set type: target genes near binding peaks of a transcription factor in ChIP experiments
Resource: https://maayanlab.cloud/chea3/

Genes (554):
Necap1 Acbd4 Utp18 Ighmbp2 Ech1 Ggnbp2 Slc25a46 Slc25a39 Cdca2 Dnaja2 Ltc4s Slc35a4 Brd2 Prkag2 Acadvl Rpl38 Ddit3 Fah Vps26a Cdc25a Trim47 Crat Unc50 Dlat Ccdc80
Tor1aip1 Aatk Rbm39 Sod3 Acbd3 Mrap Ciapin1 Acads Chuk Dgat1 Apol6 Ccny Lzts2 Hsdl2 Gabarapl1 Cav2 Trib3 Gne Lrp6 Ubc Pex13 Clpp Prkaca Nrbf2 Lnpep
Irx5 Aldoa Stk38 Acot8 Pabpn1 Sgk2 Pdhb Fsd1l Def8 Zswim3 Ctnnbl1 Lmln Armc7 Irak2 Sparc Coq9 Lmcd1 Dcp1a Mat2a Ik Tmem182 Slc1a4 Tgif1 Arsb Mgat1 Mogat1
Ccdc88a Arl4a Mgst1 Ppwd1 Nelfb Slc35a3 Upp1 Esrra P4hb Pcid2 Osbpl1a Gys2 Dbi Mbd6 S100a1 Reep3 Trit1 Apbb3 Cutc Denr Adrm1 Slc19a2 Mtdh Slc5a6 Por
Erp29 Fgfr1 Ak1 Tesk1 Dnajc19 Pdlim2 Med23 Wdr18 Adipoq Zfp326 Snai3 Pcca Cblb Abcc5 Usp37 Txndc12 Tpd52l2 Jmjd6 Ccnl2 Vps25 Fabp4 Nr2c1 Parp16 Mmp11 Pus1
Usp15 Tead1 Hspa5 Etv3 Pex11g Nr1d1 Ubb Decr1 Zc3h12a Rasa3 Adcy6 Rorc Crnkl1 Mink1 Map4k5 Git2 Cast S100a10 Ywhaz Sp3 Arl1 Calcoco1 Lgals12 Aoc3 Setd4
Slc25a34 Bnip3l Zbtb7a Xpnpep3 Slc43a2 Gbe1 Zbtb7b Calm2 Arhgap5 Ppm1a Snapc3 Lgals1 Qsox2 Gale Mtch2 Acox2 Pde4d Orm2 Nudt1 Nfe2l1 Rnf6 Klhl7 Cox15 Acadl Ubac2
Dedd Mrps28 Fabp5 Aldh6a1 Osgin1 Ptp4a2 Adhfe1 Adra1d Rom1 Asxl1 Csnk1g2 Ext1 Nek7 Eif5 Qdpr Tmem143 Pkig Uckl1 Ubr5 Lmbr1 Eif1 Rchy1 Entpd5 Arl2 Ptpn4
Cdkn1a Tef Sdcbp2 Agpat3 Cd47 Tmem168 Agpat2 Phospho1 Rnf187 Camk2d Ndel1 Nadk Tspan14 Lpl Txnip Pink1 Rnf4 Akt2 Thoc6 Sod2 Etfa Cited2 Nr1h3 Tor2a Dtx4
Glud1 Lgals3 Ddx5 Birc6 Cops7b Isca1 Trak1 Tmem140 Cst3 Pex3 Nol7 Ndufc2 Etfdh Hsp90b1 Arrdc2 Lzic Etfb Chchd2 Cnot1 Rps3a1 Cat Helz Hcfc1r1 Pcsk4 Klf9
Ccng2 Psmf1 Nfil3 Lrrc59 Stat1 Stat6 Rmnd5a Il1r1 Mthfr Hspe1 Scap Sh3gl1 Nup85 Dap Ppic Cdk4 Zfand3 Ergic1 Oxnad1 Prepl Mrpl21 Cycs Zfp740 Calu Aco2
Zhx1 Pdcd6 Cenpb Rc3h1 Rab10 Ndufs6 Smarcd2 Vwa3a Utp3 Klf11 Gpd1 Lin52 Acaa2 Eml3 Lcn2 Med8 Prkar2a Hectd2 Lctl Cltc Cenpk Scaf1 Ppp1r15b Pitpnm1 Ngly1
Smarcc2 Txnl4a Tmem116 Zscan12 Pigm Tnfrsf12a Pphln1 Calm1 Sucla2 Cpt1b Mdfic Fkbp10 Ltbp3 Srp19 Banp Cpsf1 Sav1 Mmrn2 Ankrd11 Echs1 Sgcg Adck2 Ifrd1 Mknk2 Edf1
Ywhag Rbm4b Ncbp2 Nup133 D2hgdh Aip Tob1 Pgrmc1 Clic4 Plcb1 Smpd2 Gabpa Cidec Nos3 Hacl2 Hps5 Hnrnpu Becn1 Xrcc3 Oxsr1 Ermp1 Ndufa2 Pdk4 Zfr Pgm2
Crem Hspd1 Hic2 Nabp1 Ptms Tomm40 Fxyd1 Rnf14 Pnpla8 Abcf1 Tnpo3 Dnajc11 Ccdc18 Foxred2 Dnajb6 Rere Acyp2 Acot7 Map3k12 Senp1 Hsd17b4 Ddit4 Sult1a1 Ndufa5 Aqp7
Fndc8 Atxn10 Atxn2 Osmr Ankrd49 Entpd4 Ubap1 Mapk8ip3 S100a13 Klf15 Vim Ppp1r1a Tmem134 Gsk3a Cox5a Ssbp2 Acsl1 Mbtd1 Gadd45a Agps Syn2 Mrpl12 Tpcn2 Gsto1 Thumpd3
Nap1l4 Mapkbp1 Apoc3 Mlf2 Nmnat1 Nr4a3 Amotl2 Slc25a10 Map4k3 Aldh3b2 Mrps7 Vegfa Aifm2 Dagla Galnt9 Rpl27 Caprin1 Zfand5 Serpinf1 Sh3pxd2a Psmb2 Usp32 Serpine1 Mettl4 Dph3
Ppp2r2a Eif2b3 Carhsp1 Uspl1 Slc25a20 Klf10 Aox1 Phlda3 Cradd Ankrd9 G0s2 Psmd6 Syngr4 Marveld1 Rab12 Rps19 Cd99l2 Eppk1 Hdlbp Acbd5 Coq3 Hace1 Tmed5 Bcl2l13 Lims1
Fbxl20 Rad51c Hspa9 Zfp36l2 Sipa1l1 Hcls1 Ap1g1 Ppm1d Ehmt1 Reep5 Phyhd1 Matr3 Pim3 Arf4 Mbnl2 Stat5a Aldh9a1 Lonp2 Rsbn1l Acadm Cs Rassf6 Stt3b Irs2 Taf15
Ttyh2 Slc25a1 Pdgfra Boc Zbtb37 Mlycd Cdsn Oxsm Gcc2 Helb Vapa Dhrs9 Zranb1 Pnpla2 Hivep1 Ube2d3 Lman2l Slc39a13 Eno1 Dyrk1b Orm1 Uhrf2 Rbck1 Ypel3 Msra
Calr3 Rcl1 Ndufb10 Ulk2 Hus1 Tob2 Gtf2h1 Tbl1xr1 Polr2h St3gal2 Tbpl1 Canx Pcbp2 Nfkbia Sf1 Fzd8 Chrna2 Cbx4 Btf3l4 Mfsd11 Ormdl3 Map3k6 Asb15 Hr Herpud1
Crtc2 Mrpl39 Paox Slc10a6 Sh3tc2 Slc27a1 Psap Clock Phf5a Casp8 Nrp1 Zcrb1 Nupr1 Elmod2 Ccdc57 Pten Cobll1 Tnfaip2 Lipe Sec24c St13 Insr Rreb1 Dennd4b Nme2
Asb8 Arl6ip1 Dynlrb1
